positive regulation of ERK1 and ERK2 cascade
Rattus norvegicus, Gene Ontology annotations

Any process that activates or increases the frequency, rate or extent of signal transduction mediated by the ERK1 and ERK2 cascade.

Identifier: GO:0070374
Synonyms: positive regulation of ERK1 and ERK2 signaling pathway; positive regulation of ERK1 and ERK2 signalling pathway; positive regulation of ERK1/2 cascade; up regulation of ERK1 and ERK2 cascade; up-regulation of ERK1 and ERK2 cascade; upregulation of ERK1 and ERK2 cascade
Parent terms: is a positive regulation of MAPK cascade; is a regulation of ERK1 and ERK2 cascade
Regulates: positively regulates ERK1 and ERK2 cascade
Aspect: biological process
Evidence codes: IBA biological aspect of ancestor; IDA direct assay; IEA electronic annotation; IGI genetic interaction; IMP mutant phenotype; ISO sequence orthology; ISS sequence or structural similarity

Genes annotated directly (82):
- Ptger4 (prostaglandin E receptor 4): involved in, IDA PMID:19233324
- Sstr4 (somatostatin receptor 4): involved in, IDA PMID:8175684
- Oprm1 (opioid receptor, mu 1): involved in, IDA PMID:17384143
- Npsr1 (neuropeptide S receptor 1): involved in, IMP PMID:23761908; ISS; IEA; ISO
- Angpt1 (angiopoietin 1): acts upstream of or within positive effect, ISO | involved in, ISO
- Esr1 (estrogen receptor 1): involved in, IDA PMID:17928626; IEA
- Lrp1 (LDL receptor related protein 1): involved in, IMP PMID:24865476
- Tek (TEK receptor tyrosine kinase): acts upstream of or within positive effect, ISO | involved in, ISO
- Fpr2 (formyl peptide receptor 2): involved in, IGI with UniProtKB:P05067-PRO_0000000092 (occurs in microglial cell; part of cellular response to amyloid-beta; occurs in astrocyte; part of cellular response to amyloid-beta) PMID:18723082; ISO
- Prkca (protein kinase C, alpha): involved in, IMP PMID:11864993
- Epo (erythropoietin): involved in, IMP PMID:21749867
- Rap1a (RAP1A, member of RAS oncogene family): acts upstream of or within, ISO | involved in, IMP PMID:17724123
- Esr2 (estrogen receptor 2): involved in, IDA PMID:17928626; IMP PMID:24440742; IEA
- Gpbar1 (G protein-coupled bile acid receptor 1): involved in, IMP PMID:28543567
- Arrb1 (arrestin, beta 1): involved in, IMP PMID:19289825; IBA; ISO
- Gper1 (G protein-coupled estrogen receptor 1): involved in, IDA PMID:19717735; IMP PMID:19717735; IDA PMID:20445128; IDA PMID:23283935; 4 more
- Cd44 (CD44 molecule): involved in, IBA; ISO
- Casr (calcium-sensing receptor): involved in, IDA PMID:22192592
- Alkal2 (ALK and LTK ligand 2): involved in, IBA; ISO
- Rapgef2 (Rap guanine nucleotide exchange factor 2): involved in, IMP PMID:17724123; ISS; IEA; ISO
- Drd2 (dopamine receptor D2): involved in, IMP PMID:18809670
- Mir21 (microRNA 21): involved in, IDA (occurs in fibroblast of cardiac tissue) PMID:19043405; ISO
- Rapgef1 (Rap guanine nucleotide exchange factor 1): involved in, IMP PMID:16507992
- Ndrg4 (NDRG family member 4): involved in, IBA; ISO
- Ngf (nerve growth factor): involved in, IDA PMID:17310240; IDA PMID:25062286; ISO
- Nptn (neuroplastin): involved in, IDA PMID:19952283
- Ednra (endothelin receptor type A): involved in, IMP PMID:16543720
- Myh9 (myosin, heavy chain 9): involved in, IMP PMID:23354122
- Nelfe (negative elongation factor complex member E): involved in, IMP PMID:19014935
- P2ry1 (purinergic receptor P2Y1): involved in, IDA PMID:20847060
- Adra1a (adrenoceptor alpha 1A): involved in, IMP (part of adrenergic receptor signaling pathway; part of positive regulation of vasoconstriction; part of adrenergic receptor signaling pathway; part of positive regulation of cardiac muscle contraction) PMID:19011682
- Npy (neuropeptide Y): involved in, IDA PMID:21595512
- Camk2d (calcium/calmodulin-dependent protein kinase II delta): involved in, IMP PMID:18385282
- Marco (macrophage receptor with collagenous structure): involved in, IDA (occurs in astrocyte; occurs in microglial cell) PMID:20141570
- Adcyap1 (adenylate cyclase activating polypeptide 1): involved in, IDA PMID:23800469; IBA; ISO
- Garem1 (GRB2 associated regulator of MAPK1 subtype 1): acts upstream of or within, ISO | involved in, IEA; ISO
- Inhba (inhibin subunit beta A): involved in, IDA PMID:27477354
- Acta2 (actin alpha 2, smooth muscle): involved in, IMP PMID:24204762
- Fbxw7 (F-box and WD repeat domain containing 7): acts upstream of, ISO
- Mt3 (metallothionein 3): involved in, ISS; IBA; IEA; ISO
- Slc30a10 (solute carrier family 30, member 10): acts upstream of, ISO
- Fgf20 (fibroblast growth factor 20): acts upstream of or within, IDA PMID:12704805
- Ptpn11 (protein tyrosine phosphatase, non-receptor type 11): acts upstream of or within, ISO | involved in, ISS; IBA; ISO
- Akap12 (A-kinase anchoring protein 12): involved in, IMP PMID:19937403
- Epor (erythropoietin receptor): involved in, IMP PMID:21749867
- Braf (B-Raf proto-oncogene, serine/threonine kinase): acts upstream of or within, ISO | involved in, IMP PMID:19720729; ISO
- Npy5r (neuropeptide Y receptor Y5): involved in, IMP PMID:21595512
- Apela (apelin receptor early endogenous ligand): involved in, IMP PMID:26611206
- Egf (epidermal growth factor): involved in, IDA PMID:17310240
- Abl1 (ABL proto-oncogene 1, non-receptor tyrosine kinase): acts upstream of or within, ISO | involved in, IEA
- Adora2a (adenosine A2a receptor): involved in, IDA PMID:15211592
- Htr2a (5-hydroxytryptamine receptor 2A): involved in, IMP PMID:24997405; IEA; ISO
- C3 (complement C3): involved in, IDA PMID:18178156
- Abl2 (ABL proto-oncogene 2, non-receptor tyrosine kinase): acts upstream of or within, ISO | involved in, IEA
- Arrb2 (arrestin, beta 2): involved in, IMP PMID:19014370; IMP PMID:19171933; IMP PMID:19254952; IMP PMID:28274926; 2 more
- Prkcz (protein kinase C, zeta): involved in, IMP PMID:8557035; ISS; ISO
- F2rl1 (F2R like trypsin receptor 1): involved in, ISS; IBA; IEA; ISO
- Cflar (CASP8 and FADD-like apoptosis regulator): involved in, IMP PMID:23412386
- Nod2 (nucleotide-binding oligomerization domain containing 2): acts upstream of or within, ISO | involved in, ISO
- Chrna7 (cholinergic receptor nicotinic alpha 7 subunit): involved in, IMP (occurs in hippocampal formation; part of response to nicotine; has input Mapk1) PMID:11404397; IDA PMID:17898229; IEA; ISO
- Alkal1 (ALK and LTK ligand 1): involved in, IBA; IEA; ISO
- Itgb3 (integrin subunit beta 3): involved in, IMP PMID:17620283
- Dusp15 (dual specificity phosphatase 15): involved in, IMP PMID:27891578; IBA
- Adam17 (ADAM metallopeptidase domain 17): involved in, IMP PMID:23688779; ISO
- Gnai2 (G protein subunit alpha i2): involved in, IMP PMID:11495629
- Il6 (interleukin 6): involved in, IDA PMID:19061939; IDA PMID:20227492
- Cysltr2 (cysteinyl leukotriene receptor 2): involved in, IMP PMID:21055410
- Nqo2 (N-ribosyldihydronicotinamide:quinone dehydrogenase 2): involved in, IMP PMID:23554738
- Ddr2 (discoidin domain receptor tyrosine kinase 2): involved in, IMP PMID:26674152
- Dcc (DCC netrin 1 receptor): involved in, IMP PMID:15811950
- Hmgcr (3-hydroxy-3-methylglutaryl-CoA reductase): involved in, IMP PMID:17161379
- Nampt (nicotinamide phosphoribosyltransferase): acts upstream of, ISO
- Il1a (interleukin 1 alpha): involved in, IDA PMID:16595703
- Ackr3 (atypical chemokine receptor 3): acts upstream of or within, ISO | involved in, ISS; IEA; ISO
- Hras (HRas proto-oncogene, GTPase): involved in, IMP PMID:18163378; ISO
- Crkl (CRK like proto-oncogene, adaptor protein): acts upstream of or within, ISO | involved in, IBA; IEA; ISO
- Fgf2 (fibroblast growth factor 2): acts upstream of or within, ISO | involved in, IDA PMID:19952283; IEA; ISO
- Atp6v0c (ATPase H+ transporting V0 subunit C): involved in, IMP PMID:17845832
- Grk2 (G protein-coupled receptor kinase 2): involved in, IMP PMID:23690069
- Ntsr2 (neurotensin receptor 2): involved in, IDA PMID:16564027
- Il1b (interleukin 1 beta): involved in, IDA PMID:15671867; ISO
- Src (SRC proto-oncogene, non-receptor tyrosine kinase): involved in, IMP PMID:16530387; IEA; ISO

Genes annotated directly: involved in, ISS; ISO (20):
- Fgf1 (fibroblast growth factor 1)
- F2r (coagulation factor II (thrombin) receptor)
- Ntrk1 (neurotrophic receptor tyrosine kinase 1)
- Pdgfrb (platelet derived growth factor receptor beta)
- C5ar1 (complement C5a receptor 1)
- Cib1 (calcium and integrin binding 1)
- Pdgfra (platelet derived growth factor receptor alpha)
- Map2k7 (mitogen activated protein kinase kinase 7)
- Map3k12 (mitogen activated protein kinase kinase kinase 12)
- Ccl3 (C-C motif chemokine ligand 3)
- Mos (MOS proto-oncogene, serine/threonine kinase)
- Alox15 (arachidonate 15-lipoxygenase)
- Erbb4 (erb-b2 receptor tyrosine kinase 4)
- Gpr183 (G protein-coupled receptor 183)
- Csf1r (colony stimulating factor 1 receptor)
- Nrg1 (neuregulin 1)
- Ptk2b (protein tyrosine kinase 2 beta)
- Htr2b (5-hydroxytryptamine receptor 2B)
- Abca7 (ATP binding cassette subfamily A member 7)
- Chi3l1 (chitinase 3 like 1)

Genes annotated directly: involved in, ISO (63):
Ager, Apoe, Arhgap8, Arhgef2, Bmp2, Calcr, Ccl19, Ccl21, Ccn2, Ccr1, Cd36, Cd36l1, Csf2, Ddt, Dnajc27, Egfr, Fga, Fgf21, Fgf23, Fgfbp3, Fgfr3, Fgg, Flt4, Gcg, Gcnt2,
Glipr2, Gpr55, Havcr2, Hmgb1, Htr2c, Iapp, Icam1, Igf1, Kdr, Lgals5, LOC134486712, Mapk3, Mif, Mir23a, Mir27a, Mir27b, Mirlet7b, Mturn, Notch2, Nox4, Npnt, Nrxn1, P2ry6, Phb1, Phb2,
Pla2g5, Prxl2c, Ptpn22, Ptprc, Ramp3, Scimp, Serpinf2, Spry2, Tirap, Tnfaip8l3, Tnfsf11, Vegfa, Vegfb

Genes annotated directly: involved in, ISS; IEA; ISO (9):
Nps, Prkd2, Adrb3, Fshr, Mc5r, Cxcl17, Card9, Ffar4, Tgfb1

Genes annotated directly: acts upstream of or within, ISO (22):
Tlr4 Bmp4 Tlr2 Pten Fgf8 Fgf10 Jun Nod1 Ripk2 Cavin3 Gas6 C1qtnf3 Rap1b Hcrtr1 Cxcr4 Tpbg Fgf18 Dennd2b Fgfr2 Cxcl12 Ins2 Tff2

Genes annotated directly: involved in, IEA; ISO (23):
Pla2g2a, Nrp1, Map2k1, Olr35, Pycard, Notch1, Nodal, Fgb, Sema7a, Hand2, Pde8a, Gpnmb, Mfhas1, Fgf4, Bmper, Fermt2, App, Tnfrsf11a, Trpv4, Necab2, Trem2, Fgf19, Slamf1

Genes annotated directly: involved in, IBA (4):
- ENSRNOG00000063241
- Pdgfd (platelet derived growth factor D)
- Pdgfc (platelet derived growth factor C)
- Pde8b (phosphodiesterase 8B)

Genes annotated directly: involved in, ISS; IBA; ISO (6):
- Cd74 (CD74 molecule)
- Dstyk (dual serine/threonine and tyrosine protein kinase)
- Fgfr4 (fibroblast growth factor receptor 4)
- Pdgfa (platelet derived growth factor subunit A)
- Pdgfb (platelet derived growth factor subunit B)
- Thpol1 (thrombopoietin like 1)

Shown not to apply (1):
- Ntrk1 : involved in, ISO

Complexes and other annotated entities (1):
- Amyloid-beta protein 42 oligomeric complex: involved in, IDA (occurs in hippocampal formation) PMID:15447668
